Gene group: Polycomb repressive complex 2
Species: Homo sapiens
Database: HGNC gene groups
Description: The Polycomb Repressive Complex 2 (PRC2) is a key chromatin modifier involved in the maintenance of transcriptional silencing. The proteins encoded by EZH1 and EZH2 are the two paralogous enzymatic subunits of the complex and the proteins encoded by SUZ12 and EED are strictly required for their enzymatic activity. The RBBP4/7 paralogs, which are believed to contribute to nucleosome binding, are also part of other chromatin regulatory complexes. References: PMID:29628311, PMID:27742591, PMID:27634302, PMID:27239242.
Identifier: HGNC group 1347

Members (6):
RBBP4, EZH1, EED, RBBP7, SUZ12, EZH2
